senescence-associated heterochromatin focus
Bos taurus, Gene Ontology annotations

A transcriptionally-silent heterochromatin structure present in senescent cells. Contains the condensed chromatin of one chromosome and is enriched for histone modifications. Thought to repress expression of proliferation-promoting genes.

Identifier: GO:0035985
Synonyms: SAHF; senescence-associated heterochromatin foci
Parent terms: is a heterochromatin
Aspect: cellular component
Evidence codes: IEA electronic annotation; ISS sequence or structural similarity

Genes annotated directly (2):
- HMGA2 (high mobility group AT-hook 2): located in, ISS
- CDKN2A (cyclin dependent kinase inhibitor 2A): located in, IEA
